Organism: Homo sapiens
Source: Alliance of Genome Resources disease annotations
Evidence codes: IAGP association of genotype and phenotype

Associated genes (1):
- IKBKG (inhibitor of nuclear factor kappa B kinase regulatory subunit gamma): implicated, IAGP

Disease: immunodeficiency 33
A combined immunodeficiency characterized by early-onset severe infection and variable immunological abnormalities that has material basis in hemizygous mutation in the IKBKG gene on chromosome Xq28.
Identifier: DOID:0112003
Synonyms: AMCBX1; atypical mycobacterial infection, disseminated, X-linked 1; Atypical Mycobacterial Infection, Familial Disseminated, X-Linked 1; atypical mycobacteriosis, familial, X-linked 1; IMD33; IMMUNODEFICIENCY 33, MYCOBACTERIOSIS, X-LINKED
Parent terms: is a X-linked recessive disease; is a combined immunodeficiency; is a Nontuberculous Mycobacterium Infections
